# ABala

Organism: Caenorhabditis elegans
Source: Alliance of Genome Resources curated wild-type expression

embryonic cell

Genes expressed here (14):
- sun-1 (Sun domain-containing protein 1): (Nematoda Life Stage, immunohistochemistry) PMID:15100407
- wee-1.1 (Membrane-associated tyrosine- and threonine-specific cdc2-inhibitory kinase wee-1.1): (Nematoda Life Stage, in situ reporter) PMID:25181289; (Nematoda Life Stage, RNA in situ) PMID:10209262
- plp-1 (Transcriptional activator plp-1): (Nematoda Life Stage, immunohistochemistry) PMID:19084000
- ceh-13 (Homeobox protein ceh-13): (Nematoda Life Stage, in situ reporter) PMID:11820809
- sdz-4 (F-box domain-containing protein): (Nematoda Life Stage, in situ reporter) PMID:15581881
- lag-2 (Protein lag-2): (Nematoda Life Stage, in situ reporter) PMID:9012530
- mes-3 (Polycomb protein mes-3): (Nematoda Life Stage, immunohistochemistry) PMID:11729149
- sdz-36 (SKN-1 Dependent Zygotic transcript): (Nematoda Life Stage, in situ reporter) PMID:15581881
- scc-1 (Sister chromatid cohesion protein 1): (Nematoda Life Stage, immunohistochemistry) PMID:12808038
- nhr-2 (Nuclear hormone receptor family member nhr-2): (Nematoda Life Stage, immunohistochemistry) PMID:9133437
- inx-3 (Innexin-3): (Nematoda Life Stage, immunohistochemistry) PMID:12679112
- sdz-33 (F-box associated domain-containing protein sdz-33): (Nematoda Life Stage, in situ reporter) PMID:15581881
- glp-1 (glp-1/Notch intracellular domain): (Nematoda Life Stage, immunohistochemistry) PMID:8168128
- mrg-1 (Mortality factor related protein 1): (Nematoda Life Stage, immunohistochemistry) PMID:17215300

Identifier: WBbt:0006707
Parent terms: is a embryonic cell
